Organism: Homo sapiens
Source: Enrichr library Rummagene transcription factors
Set type: gene sets mined from supplementary tables of open-access papers
Resource: https://rummagene.com/

Genes (51):
ANG, CX3CL1, PYROXD1, TGDS, GET3, CAMK1G, HINT3, AFAP1L1, TNF, H2AC8, AMDHD2, BCL11A, ZNF324, LOX, CCL20, SIRT2, CNR1, CBLN2, TMEM86A, ATF6B, VTN, PGAM2, PTGS1, CREM, SNN,
CPA4, S100A1, SPATA18, VIPR1, DDX19A, ADAMTS3, SLC35F1, ZNF467, SOCS7, PROX1, TMEM215, ZNF641, ZNF324B, S100A3, SMCHD1, RAB26, GLB1L2, PDLIM4, RIPK4, IQGAP3, GDF15, TNNC1, TTC28, H2AC4, GDPD4,
TSPAN2

Gene list: PMC4290621-1471-2164-15-S9-S7-S12.xls-Sheet1-HOXD-AS1 KD AR
Study: PMC4290621
